Curated gene-disease associations, Comparative Toxicogenomics Database
Organism: Homo sapiens

Single upper central incisor: SHH (OMIM 147250)
Singleton Merten syndrome: IFIH1 (OMIM 182250)
Sinoatrial Block: LMNA (PMID 15996213)
Sinonasal undifferentiated carcinoma: MAML3 (PMID 24859338); PAX3 (PMID 24859338)
Sinus Thrombosis, Intracranial: F2 (PMID 12269725); MTHFR (PMID 18941937)
Sitosterolemia: ABCG5 (PMID 11099417, 11138003); ABCG8 (PMID 11099417)
Situs Inversus: ACVR2B (PMID 9916847); ANKS6 (PMID 23793029)
Sjogren-Larsson Syndrome: ALDH3A2 (PMID 16837225, 25641190)
Skin Diseases, Vascular: F2 (PMID 17535202)
Skin Manifestations: CD59 (PMID 31618666)
Skin-Hair-Eye Pigmentation, Variation In, 4: SLC24A5 (OMIM 113750)
Sleep Apnea Syndromes: BCHE (PMID 18555211)
Sleep Apnea, Obstructive: EDNRA (PMID 20083432)
Sleep Deprivation: PTGS1 (PMID 16343605)
Slowed Nerve Conduction Velocity, Autosomal Dominant: ARHGEF10 (OMIM 608236)
Smith-Lemli-Opitz Syndrome: DHCR7 (PMID 11254748, 12818773, 12906934, 14659996, 15896653)
Smith-Magenis Syndrome: RAI1 (PMID 15459175, 15746153, 15788730, 16845274, 17273973)
Smith-McCort Dysplasia: DYM (OMIM 607326)
Smooth Muscle Tumor: NDRG1 (PMID 15341671)
Sneddon Syndrome: ADA2 (OMIM 182410)
Sneezing: TRPA1 (PMID 27545873); TRPV1 (PMID 27545873)
Snowflake vitreoretinal degeneration: KCNJ13 (OMIM 193230)
Snyder Robinson syndrome: SMS (OMIM 309583)
Social Communication Disorder: GABRA5 (PMID 27231709)
Soft Tissue Neoplasms: BCL2 (PMID 16450387); CSF3 (PMID 7543699); TNF (PMID 16767912, 17203757)
Solitary Fibrous Tumors: NAB2 (PMID 23313952, 23313954); STAT6 (PMID 23313952, 23313954)
Somatoform Disorders: IFNA2 (PMID 12297606)
Somatosensory Disorders: CSF3 (PMID 7543699); TTPA (PMID 10896705)
Sotos Syndrome: NSD1 (PMID 12807965, 14517949, 14571271, 15452385, 15580547)
Spasm: GCG (PMID 7192515); OXT (PMID 2444298, 3567346, 5784655, 8680739)
Spastic Paraplegia 18, Autosomal Recessive: ERLIN2 (OMIM 611225)
Spastic Paraplegia 28, Autosomal Recessive: DDHD1 (OMIM 609340)
Spastic Paraplegia 30, Autosomal Recessive: KIF1A (OMIM 610357)
Spastic Paraplegia 31, Autosomal Dominant: REEP1 (OMIM 610250)
Spastic Paraplegia 39, Autosomal Recessive: PNPLA6 (OMIM 612020)
Spastic Paraplegia 42, Autosomal Dominant: SLC33A1 (OMIM 612539)
Spastic Paraplegia 44, Autosomal Recessive: GJC2 (OMIM 613206)
Spastic Paraplegia 7, Autosomal Recessive: SPG7 (OMIM 607259)
Spastic Paraplegia Type 8: WASHC5 (OMIM 603563)
Spastic Paraplegia, Optic Atrophy, and Neuropathy: KLC2 (OMIM 609541)
